# Cell trailing edge

Organism: Homo sapiens
Source: Enrichr library Jensen COMPARTMENTS
Set type: proteins located in a subcellular compartment
Resource: http://compartments.jensenlab.org/

Genes (11):
PIP5K1C, SPN, ICAM2, SCIMP, MSN, MYH9, PSTPIP1, FLOT2, EZR, SELPLG, FLOT1
